Organism: Homo sapiens
Source: Enrichr library Rare Diseases GeneRIF ARCHS4 Predictions
Set type: genes associated with a disease
Resource: https://www.ncbi.nlm.nih.gov/gene/about-generif

Genes (200):
NXPE1, BTNL3, CDS1, PIGR, MYO1D, CHP2, ST6GALNAC1, LAD1, ARFGEF3, BAIAP2L1, KCNJ2, SEZ6L2, CAMSAP3, CRACDL, CDH1, GMFB, HEPH, CLRN3, PARM1, CLCA1, AOC1, AFDN, ZG16, TNR, MS4A8,
FCGBP, PRRG3, GPA33, SLC44A4, ATP8B1, SOWAHA, CBLC, COBL, FA2H, SLC5A1, POF1B, TJP3, UGT8, KIF5C, NPM1P40, FUT3, NHSL3, MAL2, NCKAP1, CDK5R2, ATP9A, DNM3, SLC26A3, CEACAM5, ESRP1,
LSAMP, UBL3, KNDC1, TMEM54, ATAD3C, EIF2S2P4, ENTPD8, MUC20, EPB41L4B, PRR15, EHF, MYH14, EPCAM, AGR2, ZNF302, ISX, GOLM1, CACNG7, NXPE4, DPP6, MAPK8IP1, SLC22A17, CDX1, SDCBP2, PSD2,
PLS1, RPS6KA6, SCG3, GGT6, TMEM238L, IRF2BPL, CASTOR3P, FXYD3, MUC13, CADM2, BCAS1, PTPRH, CORO2A, REG4, SCD5, DLG3, RAB6B, AGR3, CAPN9, MALL, NHERF4, RAB25, ERBB3, TFF3, SOWAHB,
MYO1A, CKMT1A, DSC2, MAP6, TMEM45B, USH1C, HMGB3P9, EPB41L1, ZNF664, DMAC1P1, CLCA4, ERN2, GCNT3, IRF6, MUC17, GNA11, LGALS4, SOX8, SMPD3, OLIG1, GNAS, KIF21A, MLN, SLC44A1, PPP1R14D,
B3GALT5, FERMT1, GRIA2, MUC2, GUCY2C, AHCYL2, SINHCAFP3, SCNN1A, GNAO1, UGT1A10, GUCA2A, HSD11B2, MAP3K9, CAMK2N1, SLC8A2, EPS8L3, CAPN5, CPE, RAP1GAP, PRSS8, INAVA, CDX2, MFSD6, KLF5, CDHR1,
TTBK1, ATP2C2, SMIM22, KCNJ3, TMC4, CNTN1, MEP1A, CMTM4, SCAMP5, ELF3, CDH17, MAP7, SPINT1, FAM3D, CLDN7, F11R, LIPH, NEDD4L, CGN, BRSK2, TRIM31, NEUROD2, HHLA2, OLFM4, KRR1P1,
SHROOM3, CAMK2N2, ST14, RETNLB, MYO5B, AC068657.2, CKMT1B, TTLL7, MISP, CXCL14, APC2, KRT20, LYPD8, TSPAN8, MAFF, AHCYL1, DUSP16, DDR1, PRR15L, B3GNT3, TSPAN1, PHGR1, DSG2, DOCK3, YBX1P2

Set: Hyperostosis-hyperphosphatemia syndrome
